# mitochondrial ATP synthesis coupled electron transport

Organism: Arabidopsis thaliana
Source: Gene Ontology annotations
Aspect: biological process
Evidence codes: IMP mutant phenotype

The transfer of electrons through a series of electron donors and acceptors, generating energy that is ultimately used for synthesis of ATP, as it occurs in the mitochondrial inner membrane or chloroplast thylakoid membrane.

Genes annotated directly (1):
- PPR40 (pentatricopeptide (PPR) domain protein 40): acts upstream of or within, IMP PMID:18305213

Further genes annotated to more specific terms (45):
SDH1-2, COX3, AT2G01090, AT2G02510, AT2G07727, AT3G15640, SDH2-1, AT1G52710, CYTC-2, AT1G14450, AT4G32470, AT3G52730, AT5G40810, SDH3-1, AT5G25450, SDH1-1, CI51, CIB22, AT5G13430, SDHAF2, AT1G16700, AT1G15120, AT5G13440, CYTC-1, AT5G18800,
AT1G79010, AT1G80230, AT4G37830, SDH4, AT3G03070, AT5G05370, nad7, SDH3-2, AT3G06310, MTACP-1, SDH2-2, SDH2-3, AT3G27240, AT3G07480, AT3G10860, AT4G02580, MT-CYB, AT1G76200, AT2G07687, mtACP2

Identifier: GO:0042775
Parent terms: is a ATP synthesis coupled electron transport
Child terms with annotated genes: mitochondrial electron transport, NADH to ubiquinone (15); mitochondrial electron transport, succinate to ubiquinone (9); mitochondrial electron transport, ubiquinol to cytochrome c (15); mitochondrial electron transport, cytochrome c to oxygen (8)
